Organism: Homo sapiens
Source: Probes & Drugs

Targets (5):
- SCN5A (sodium voltage-gated channel alpha subunit 5): biochemical pActivity 5.28; cellular pActivity 5.27
- CYP2C9 (cytochrome P450 family 2 subfamily C member 9): biochemical pActivity 6.2
- CYP2D6 (cytochrome P450 family 2 subfamily D member 6 (gene/pseudogene)): biochemical pActivity 6.58
- CYP3A4 (cytochrome P450 family 3 subfamily A member 4): biochemical pActivity 6.82
- SCN9A (sodium voltage-gated channel alpha subunit 9): biochemical pActivity 8.96; cellular pActivity 8.96

Compound: PD190471
